Disease: Late infantile CLN2 disease
Species: Homo sapiens
Database: Orphanet rare diseases and associated genes
Identifier: ORPHA:699761
Parent terms: is a CLN2 disease

Associated genes (1):
- TPP1 (tripeptidyl peptidase 1): disease-causing germline mutation(s), PMID:32412666 PMID:34733232
